X-linked hypophosphatemic rickets
Homo sapiens, Alliance of Genome Resources disease annotations

A rickets that has material basis in X-linked mutations in the PHEX gene that lead to increased circulating levels of FGF-23, a phosphate-regulating hormone (phosphatonin), that leads to reduced renal phosphate reabsorption and consequently abnormal bone mineralization.

Identifier: DOID:0050445
Synonyms: FAMILIAL X-LINKED HYPOPHOSPHATEMIC VITAMIN D REFRACTORY RICKETS; XLH; XLHR; X-linked dominant hypophosphatemic rickets; X-linked hypophosphatemia; X-linked vitamin D resistant rickets
Parent terms: is a X-linked dominant disease; is a Familial Hypophosphatemic Rickets
Evidence codes: IAGP association of genotype and phenotype; IEA electronic annotation; IEP expression pattern

Associated genes (2):
- FAM20C (FAM20C golgi associated secretory pathway kinase): marker, IEP PMID:24710520
- PHEX (phosphate regulating endopeptidase X-linked): implicated via orthology, IEA based on Phex (Mmu) | implicated, IAGP PMID:9106524; IAGP PMID:7550339; IAGP
